COL4A3 (Homo sapiens): relations recorded in curated interaction databases

COL4A3 interacts with AGR2 (BioGRID) [PMID 30575818]; ANTXR2 (HPRD) [PMID 11683410]; APP (HPRD) [PMID 9136074]; ARF4 (BioGRID) [PMID 35844135]; CAMK2B (HPRD) [PMID 7758473]; CD93 (HPRD) [PMID 1377218]; CERT1 (HPRD) [PMID 10212244]; DCN (HPRD) [PMID 10382266]; FBLN1 (HPRD) [PMID 7500359]; FBLN2 (HPRD) [PMID 7500359]; FN1 (HPRD) [PMID 3997552]; HABP2 (HPRD) [PMID 1724753]; HSPG2 (HPRD) [PMID 7500359]; ITGAV (HPRD) [PMID 12682293]; ITGB3 (HPRD) [PMID 12682293]; KLK6 (IntAct) [PMID 12878203]; MATN2 (HPRD) [PMID 12180907]; MFAP2 (BioGRID/HPRD) [PMID 9278443]; MMP9 (HPRD) [PMID 9878537]; MOV10 (BioGRID) [PMID 22658674]; NID1 (HPRD) [PMID 7500359]; OSM (HPRD) [PMID 11711546]; PDIA4 (IntAct/BioGRID) [PMID 30021884]; SAA1 (HPRD) [PMID 8995276]; SAA2 (HPRD) [PMID 8995276].
COL4A3 interacts with SAR1A (BioGRID) [PMID 35844135]; SERPINE2 (HPRD) [PMID 8006028]; SHMT2 (BioGRID) [PMID 22658674]; TGFBI (HPRD) [PMID 11867580]; USH2A (HPRD) [PMID 14676276]; VHL (BioGRID) [PMID 17339318, 21942715].
COL4A3 is in a complex with COL4A4 (IntAct) [PMID 1916105, 14681455, 17876790]; COL4A5 (IntAct) [PMID 1916105, 14681455, 17876790]; ITGAV (CORUM) [PMID 12682293]; ITGB3 (CORUM) [PMID 12682293].